Organism: Mus musculus
Source: Gene Ontology annotations
Aspect: biological process
Evidence codes: IMP mutant phenotype; ISO sequence orthology

Genes annotated directly (4):
- Dlg1 (discs large MAGUK scaffold protein 1): involved in, IMP PMID:25447080
- Wnk4 (WNK lysine deficient protein kinase 4): involved in, IMP PMID:16964266
- Kcnip2 (Kv channel-interacting protein 2): involved in, ISO
- Cav1 (caveolin 1, caveolae protein): involved in, ISO

Further genes annotated to more specific terms (8):
Ano6, Kcne3, Kcne5, Kcnh2, Nedd4, Nedd4l, Nppa, Wwp2

GO term: regulation of potassium ion export across plasma membrane
Any process that modulates the frequency, rate or extent of potassium ion export across the plasma membrane.
Identifier: GO:1903764
Parent terms: is a regulation of potassium ion transmembrane transport
Regulates: regulates potassium ion export across plasma membrane
Child terms with annotated genes: negative regulation of potassium ion export across plasma membrane (6); positive regulation of potassium ion export across plasma membrane (3)
